# TEMSIROLIMUS

Organism: Homo sapiens
Source: Enrichr library DGIdb Drug Targets 2024
Set type: protein targets of a drug or compound
Resource: https://dgidb.org/

Genes (11):
CTNNB1, FBXW7, FKBP1A, KRAS, MTOR, NF2, PIK3CA, PTEN, PTPRD, RPTOR, VHL
